# Hematopoietic stem cells, Hypothalamus

Organism: Mus musculus
Source: singleCellBase
Tissue: Hypothalamus

Markers, PMID 31628891 (1):
NA

Papers: Role of thrombomodulin expression on hematopoietic stem cells
